Organism: Xenopus laevis
Source: Gene Ontology annotations
Aspect: biological process
Evidence codes: ISS sequence or structural similarity

Genes annotated directly (1):
- rc3h1.L (ring finger and CCCH-type domains 1 L homeolog): acts upstream of or within, ISS

Further genes annotated to more specific terms (18):
- tent4b.L (terminal nucleotidyltransferase 4B L homeolog)
- zfp36l1.S (ZFP36 ring finger protein-like 1 S homeolog)
- cnot7.S (CCR4-NOT transcription complex subunit 7 S homeolog)
- pabpc1.S (poly(A) binding protein, cytoplasmic 1 S homeolog)
- ago2.L (argonaute 2, RISC catalytic component L homeolog)
- zfp36l1.L (ZFP36 ring finger protein-like 1 L homeolog)
- zfp36.L (ZFP36 ring finger protein L homeolog)
- pabpc1l.L (poly(A) binding protein, cytoplasmic 1-like L homeolog)
- XB5726464.S (provisional ortholog of ZFP36 ring finger protein like 1 S homeolog)
- cirbp.L (cold inducible RNA binding protein L homeolog)
- pabpc4.L (poly(A) binding protein cytoplasmic 4 L homeolog)
- zfp36l2.L (ZFP36 ring finger protein-like 2 L homeolog)
- pabpc1l.S (poly(A) binding protein, cytoplasmic 1-like S homeolog)
- zfp36l2.S (ZFP36 ring finger protein-like 2 S homeolog)
- zfp36l2l.S (ZFP36 ring finger protein like 2 like gene 1 S homeolog)
- cirbp.S (cold inducible RNA binding protein S homeolog)
- zfp36l2.2.L (zinc finger protein 36, C3H type-like 2, gene 2 L homeolog)
- pabpc1.L (poly(A) binding protein, cytoplasmic 1 L homeolog)

GO term: regulation of nuclear-transcribed mRNA catabolic process, deadenylation-dependent decay
Any process that modulates the frequency, rate or extent of nuclear-transcribed mRNA catabolic process, deadenylation-dependent decay.
Identifier: GO:1900151
Synonyms: regulation of deadenylation-dependent mRNA decay; regulation of mRNA breakdown, deadenylation-dependent decay; regulation of mRNA catabolic process, deadenylation-dependent; regulation of mRNA catabolic process, deadenylylation-dependent; regulation of mRNA catabolism, deadenylation-dependent; regulation of mRNA catabolism, deadenylylation-dependent
Parent terms: is a regulation of mRNA stability
Regulates: regulates nuclear-transcribed mRNA catabolic process, deadenylation-dependent decay
Child terms with annotated genes: negative regulation of nuclear-transcribed mRNA catabolic process, deadenylation-dependent decay (8); positive regulation of nuclear-transcribed mRNA catabolic process, deadenylation-dependent decay (12)
